# positive regulation of Ras protein signal transduction

Organism: Mus musculus
Source: Gene Ontology annotations
Aspect: biological process
Evidence codes: IBA biological aspect of ancestor; IDA direct assay; IEA electronic annotation; IMP mutant phenotype; ISO sequence orthology; ISS sequence or structural similarity; TAS traceable author statement

Any process that activates or increases the frequency, rate or extent of Ras protein signal transduction.

Genes annotated directly (14):
- Csf1 (colony stimulating factor 1 (macrophage)): acts upstream of or within, IDA (positively regulates Ras protein signal transduction) PMID:17053831
- Dgki (diacylglycerol kinase, iota): acts upstream of or within, IMP (positively regulates Ras protein signal transduction) PMID:15894621
- Hras (Hras proto-oncogene, GTPase): acts upstream of or within, ISO PMID:19029245
- Itpkb (inositol 1,4,5-trisphosphate 3-kinase B): acts upstream of or within, IMP PMID:15064401
- Kitl (kit ligand): acts upstream of or within, IDA (positively regulates Ras protein signal transduction) PMID:11435472
- Map2k1 (mitogen-activated protein kinase kinase 1): acts upstream of or within, ISO PMID:19029245
- Ngf (nerve growth factor): involved in, IDA (occurs in neuron; has input Rit2) PMID:11877426
- Notch2 (notch 2): involved in, ISS; IEA; ISO
- Nrg1 (neuregulin 1): acts upstream of or within, IDA PMID:8707830
- Ntrk1 (neurotrophic tyrosine kinase, receptor, type 1): involved in, ISS; IEA; ISO
- Rasgrf1 (RAS protein-specific guanine nucleotide-releasing factor 1): involved in, ISS; ISO
- Shoc2 (Shoc2, leucine rich repeat scaffold protein): involved in, ISS; IBA; IEA; ISO
- Sos1 (SOS Ras/Rac guanine nucleotide exchange factor 1): involved in, TAS (occurs in neuron) PMID:11877426
- Whr1 (winged helix repair factor 1): involved in, ISS; IEA; ISO

Genes annotated directly: involved in, IEA; ISO (6):
Epo Notch1 Igf1 Fgf10 Rasgrp1 Mmd2

Genes annotated directly: involved in, ISO (4):
Src Erbb2 Rasgef1a Picalm

Identifier: GO:0046579
Synonyms: up regulation of Ras protein signal transduction; up-regulation of Ras protein signal transduction; upregulation of Ras protein signal transduction
Parent terms: is a regulation of Ras protein signal transduction; is a positive regulation of small GTPase mediated signal transduction
Regulates: positively regulates Ras protein signal transduction
